Gene set: Asbestosis
Species: Homo sapiens
Database: Enrichr library Rare Diseases AutoRIF ARCHS4 Predictions
Set type: genes associated with a disease
Resource: https://amp.pharm.mssm.edu/geneshot/

Genes (200):
STEAP3 TNFAIP2 STK40 SLC15A3 EPHX1 MYO9B IL10RA CYBA METRNL CASP5 RIPK1 NAGLU TNFRSF1B ENG CCR5 KCNN4 CXCL3 GPR84 TCIRG1 CAPZB IFNGR2 CREG1 ISY1-RAB43 HELZ2 CCRL2
CD274 UNC93B1 PILRA ATF5 PLAUR AP5Z1 VASP SLC38A10 CTSZ PTPN1 CD40 FURIN LITAF EHBP1L1 RAB35 OSCAR CD163 TRIP10 KCNQ1 TYMP IFI30 TRAF1 LGMN ABCD1 PIK3R5
AMPD3 EHD1 CXCL16 MSC RAB7B SIGLEC1 WDR81 CTSH SDF4 SOCS1 PSAP IER3 C2 FCGRT USF2 ELF4 ARSA GAA GAK CTSD CCL15-CCL14 CTDSP1 DRAM1 PPARD CLCN7
DTX2 GRN VSIG4 TICAM1 TAP1 ELL TRIM25 SIRPA SRC MAPKAPK2 LACTB ACSL1 ANPEP ARHGEF11 RNH1 C1QC NFKB2 ANXA11 IRF5 PARP10 ZC3H12A TBC1D2B SLAMF7 TMEM127 STXBP2
CD68 CHMP4B SOCS3 GRINA PCK2 HLA-A MOB3C BCL3 HLA-DRB1 ACP2 FLVCR2 SPSB1 PNPLA6 ICAM1 LAPTM5 FTL RAB5C GRAMD1A IL1RN LAMP1 MVP CD14 SQOR CTSA TMBIM1
DNM2 NUCB1 NINJ1 NFKBIE IL13RA1 FTH1 PIM3 DPP7 TFE3 HCK CSF1R RELB PFKFB3 OSGIN1 XXBAC-BPG116M5.17 LGALS9 SLC43A2 LILRB4 NPL CAPG NFKB1 LRP10 MMP19 CYP27A1 TNIP1
SPHK1 DHX58 IRAK2 CTSB RNF19B TOM1 SLC2A6 LILRB5 LILRB2 STAT6 SLC66A2 EFHD2 GNAI2 SELENOP C1QA EMILIN2 ARAP1 PLEKHM2 STAB1 SBNO2 CD4 SIGLEC9 MAN2B1 CAPNS1 PRKCD
RHOG NR1I2 FBRS TNFRSF14 NR1H3 CFB RAB20 PML SLCO2B1 CEBPB MAP2K3 SECTM1 TLR2 TNFRSF1A TPCN1 RPS6KA1 IL27 SPI1 PARP12 MGAT1 ADORA2A OGFR PLEKHO2 LAP3 RXRA
